# histone H3-K9 modification

Organism: Homo sapiens
Source: miEAA, miRPathDB GO Biological process mature

microRNAs (14):
hsa-miR-126-3p, hsa-miR-133b, hsa-miR-152-3p, hsa-miR-155-5p, hsa-miR-17-5p, hsa-miR-199a-5p, hsa-miR-19a-3p, hsa-miR-200a-3p, hsa-miR-200b-3p, hsa-miR-200c-3p, hsa-miR-212-3p, hsa-miR-26a-5p, hsa-miR-34a-5p, hsa-miR-503-5p
